Organism: Rattus norvegicus
Source: Gene Ontology annotations
Aspect: biological process
Evidence codes: IBA biological aspect of ancestor; ISO sequence orthology

Genes annotated directly (1):
- Cd8a (CD8 subunit alpha): acts upstream of or within, ISO | involved in, IBA

GO term: cytotoxic T cell differentiation
The process in which a relatively unspecialized T cell acquires specialized features of a cytotoxic T cell.
Identifier: GO:0045065
Synonyms: cytotoxic T lymphocyte selection; cytotoxic T-cell selection; cytotoxic T-lymphocyte selection
Parent terms: is a T cell differentiation
